Organism: Homo sapiens
Source: GenCC gene-disease validity submissions

Genes (1):
- FMR1: definitive (x-linked, Ambry Genetics); definitive (x-linked, ClinGen) PMID:1675488 PMID:7670500; strong (x-linked, Labcorp Genetics (formerly Invitae)) PMID:1760838 PMID:21540884; definitive (x-linked, Myriad Women's Health); 4 more

Disease: fragile X syndrome
Identifier: MONDO:0010383
